RC3H2 (Homo sapiens): relations recorded in curated interaction databases

RC3H2 interacts with ACTA1 (BioGRID) [PMID 30209976]; ACTBL2 (IntAct/BioGRID) [PMID 28514442, 30209976, 33961781]; ACTG1 (BioGRID) [PMID 30209976]; AFG2B (BioGRID) [PMID 30209976]; AFG3L2 (BioGRID) [PMID 23663784]; AGBL1 (BioGRID) [PMID 29395067]; AGO2 (BioGRID) [PMID 29395067, 30209976]; AIFM1 (BioGRID) [PMID 30209976]; AKAP8 (BioGRID) [PMID 30209976]; ALDH7A1 (BioGRID) [PMID 23663784]; ALG13 (BioGRID) [PMID 29395067]; ALYREF (BioGRID) [PMID 30209976]; ANKFY1 (BioGRID) [PMID 30209976]; ANKHD1 (BioGRID) [PMID 30209976]; ANKRD17 (BioGRID) [PMID 29395067, 30209976]; ANKZF1 (BioGRID) [PMID 30209976]; AP2A1 (BioGRID) [PMID 30209976]; AP2A2 (BioGRID) [PMID 30209976]; AP2B1 (BioGRID) [PMID 30209976]; ASPH (BioGRID) [PMID 30209976]; ATF1 (BioGRID) [PMID 30209976]; ATP5F1A (BioGRID) [PMID 30209976]; ATP5F1B (BioGRID) [PMID 30209976]; ATXN2 (BioGRID) [PMID 29395067, 30209976]; ATXN2L (BioGRID) [PMID 30209976].
RC3H2 interacts with AURKB (BioGRID) [PMID 30209976]; BAG2 (BioGRID) [PMID 30209976]; BAG3 (BioGRID) [PMID 30209976]; BAG4 (BioGRID) [PMID 30209976]; BCAS2 (BioGRID) [PMID 30209976]; BCL2L2-PABPN1 (BioGRID) [PMID 30209976]; BCLAF1 (BioGRID) [PMID 30209976]; BOP1 (BioGRID) [PMID 30209976]; BRIX1 (BioGRID) [PMID 30209976]; BYSL (BioGRID) [PMID 30209976]; C11orf98 (BioGRID) [PMID 30209976]; C19orf53 (BioGRID) [PMID 30209976]; C1QBP (BioGRID) [PMID 30209976]; C1orf35 (BioGRID) [PMID 30209976]; C8orf33 (BioGRID) [PMID 30209976]; CACTIN (BioGRID) [PMID 30209976]; CAD (BioGRID) [PMID 30209976]; CALM1 (BioGRID) [PMID 30209976]; CALM2 (BioGRID) [PMID 30209976]; CALM3 (BioGRID) [PMID 30209976]; CALML5 (BioGRID) [PMID 30209976]; CAPRIN1 (BioGRID) [PMID 29395067, 30209976]; CAPZA1 (BioGRID) [PMID 30209976]; CAPZA2 (BioGRID) [PMID 30209976]; CAPZB (BioGRID) [PMID 30209976].
RC3H2 interacts with CCAR2 (BioGRID) [PMID 30209976]; CCDC12 (BioGRID) [PMID 30209976]; CCDC137 (BioGRID) [PMID 30209976]; CCDC86 (BioGRID) [PMID 30209976]; CCT2 (BioGRID) [PMID 30209976, 35271311]; CCT3 (BioGRID) [PMID 30209976]; CCT4 (BioGRID) [PMID 30209976]; CCT5 (BioGRID) [PMID 30209976]; CCT6A (BioGRID) [PMID 30209976]; CCT7 (BioGRID) [PMID 30209976, 35271311]; CCT8 (BioGRID) [PMID 30209976]; CDC5L (BioGRID) [PMID 30209976]; CDC73 (BioGRID) [PMID 30209976]; CDK12 (BioGRID) [PMID 30209976]; CDK13 (BioGRID) [PMID 30209976]; CDK16 (BioGRID) [PMID 33961781]; CELF1 (BioGRID) [PMID 29395067]; CEP135 (IntAct) [PMID 35709258]; CEP78 (BioGRID) [PMID 30209976]; CEP85 (BioGRID) [PMID 29395067]; CKB (BioGRID) [PMID 23663784]; CLASP2 (BioGRID) [PMID 30209976]; CLK3 (BioGRID) [PMID 30209976]; CLNS1A (BioGRID) [PMID 30209976]; CLTC (BioGRID) [PMID 30209976].
RC3H2 interacts with CNOT1 (BioGRID) [PMID 23663784, 30209976]; CNOT10 (BioGRID) [PMID 30209976]; CNOT11 (BioGRID) [PMID 23663784, 30209976]; CNOT2 (BioGRID) [PMID 23663784, 29395067, 30209976]; CNOT3 (BioGRID) [PMID 23663784, 30209976]; CNOT6L (BioGRID) [PMID 23663784, 29395067]; CNOT7 (BioGRID) [PMID 23663784, 29395067, 30209976]; CNOT8 (BioGRID) [PMID 23663784]; CNOT9 (BioGRID) [PMID 23663784, 29395067, 30209976]; CORO1C (BioGRID) [PMID 30209976]; CPEB4 (BioGRID) [PMID 29395067]; CPSF6 (BioGRID) [PMID 30209976]; CRTC2 (BioGRID) [PMID 30209976]; CTNNAL1 (BioGRID) [PMID 29395067]; CTNND1 (BioGRID) [PMID 30209976]; CYP19A1 (IntAct/BioGRID) [PMID 28514442, 33961781]; DAP3 (BioGRID) [PMID 30209976]; DAZL (BioGRID) [PMID 29395067]; DCAF4 (BioGRID) [PMID 37689310]; DCP1A (BioGRID) [PMID 29395067]; DDX1 (BioGRID) [PMID 30209976]; DDX17 (BioGRID) [PMID 30209976]; DDX18 (BioGRID) [PMID 30209976]; DDX20 (BioGRID) [PMID 30209976]; DDX21 (BioGRID) [PMID 23663784, 30209976].
RC3H2 interacts with DDX24 (BioGRID) [PMID 30209976]; DDX28 (BioGRID) [PMID 30209976]; DDX3X (BioGRID) [PMID 23663784, 30209976]; DDX50 (BioGRID) [PMID 30209976]; DDX52 (BioGRID) [PMID 30209976]; DDX54 (BioGRID) [PMID 30209976]; DDX55 (BioGRID) [PMID 30209976]; DDX56 (BioGRID) [PMID 30209976]; DHX15 (BioGRID) [PMID 30209976]; DHX30 (BioGRID) [PMID 23663784, 30209976]; DHX36 (BioGRID) [PMID 30209976]; DHX37 (BioGRID) [PMID 30209976]; DHX57 (BioGRID) [PMID 30209976]; DHX9 (BioGRID) [PMID 30209976]; DKC1 (BioGRID) [PMID 30209976]; DNAJA1 (BioGRID) [PMID 30209976]; DNAJA2 (BioGRID) [PMID 30209976]; DNAJA3 (BioGRID) [PMID 30209976]; DNAJB6 (BioGRID) [PMID 30209976]; DNAJC9 (BioGRID) [PMID 30209976]; DPM1 (BioGRID) [PMID 30209976]; DSP (BioGRID) [PMID 30209976]; DYNLL1 (BioGRID) [PMID 30209976]; EBNA1BP2 (BioGRID) [PMID 30209976]; EDC4 (BioGRID) [PMID 30209976].
RC3H2 interacts with EEF1A1 (BioGRID) [PMID 30209976]; EEF2 (BioGRID) [PMID 30209976]; EIF3E (BioGRID) [PMID 30209976]; EIF3F (BioGRID) [PMID 30209976]; EIF3G (BioGRID) [PMID 30209976]; EIF4A1 (BioGRID) [PMID 30209976]; EIF4A3 (BioGRID) [PMID 30209976]; EIF4B (BioGRID) [PMID 30209976]; EIF4ENIF1 (BioGRID) [PMID 29395067, 30209976]; EIF4G1 (BioGRID) [PMID 30209976]; EIF4G2 (BioGRID) [PMID 30209976]; EIF5B (BioGRID) [PMID 30209976]; EIF6 (BioGRID) [PMID 30209976]; ELAVL1 (BioGRID) [PMID 19322201, 30209976]; ELOB (BioGRID) [PMID 30209976]; EMD (BioGRID) [PMID 30209976]; EPB41L5 (BioGRID) [PMID 30209976]; ERH (BioGRID) [PMID 30209976]; EWSR1 (BioGRID) [PMID 30209976]; EXOSC10 (BioGRID) [PMID 30209976]; EXOSC2 (BioGRID) [PMID 30209976]; EXOSC4 (BioGRID) [PMID 30209976]; EZH2 (BioGRID) [PMID 27634302]; FAM120A (BioGRID) [PMID 29395067, 30209976]; FAM120C (BioGRID) [PMID 29395067].
RC3H2 interacts with FAM193A (BioGRID) [PMID 30209976]; FAM98A (BioGRID) [PMID 30209976]; FARS2 (BioGRID) [PMID 35831314]; FARSA (BioGRID) [PMID 30209976]; FAU (BioGRID) [PMID 30209976]; FBL (BioGRID) [PMID 30209976, 34079125]; FBXO3 (BioGRID) [PMID 30209976]; FLNA (BioGRID) [PMID 30209976]; FMR1 (BioGRID) [PMID 29395067]; FOXC1 (BioGRID) [PMID 30209976]; FOXRED1 (BioGRID) [PMID 30209976]; FUBP3 (BioGRID) [PMID 29395067, 30209976]; FUS (BioGRID) [PMID 30209976]; FXR1 (BioGRID) [PMID 29395067, 30209976]; FXR2 (BioGRID) [PMID 29395067, 30209976]; G3BP1 (BioGRID) [PMID 29395067]; G3BP2 (BioGRID) [PMID 30209976]; GIGYF2 (BioGRID) [PMID 30209976]; GLA (BioGRID) [PMID 23663784]; GLUD1 (BioGRID) [PMID 30209976]; GLYR1 (BioGRID) [PMID 30209976]; GNL2 (BioGRID) [PMID 30209976]; GNL3 (BioGRID) [PMID 30209976]; GPATCH4 (BioGRID) [PMID 30209976]; GPRASP2 (BioGRID) [PMID 30209976].
RC3H2 interacts with GRSF1 (BioGRID) [PMID 30209976]; GRWD1 (BioGRID) [PMID 30209976]; GSK3A (BioGRID) [PMID 36779422]; GSK3B (BioGRID) [PMID 36779422]; GSN (BioGRID) [PMID 30209976]; GTPBP4 (BioGRID) [PMID 30209976]; H1-0 (BioGRID) [PMID 30209976]; H1-10 (BioGRID) [PMID 30209976]; H1-4 (BioGRID) [PMID 30209976]; H2AC18 (BioGRID) [PMID 30209976]; H2AC19 (BioGRID) [PMID 30209976]; H2AC21 (BioGRID) [PMID 30209976]; H2AZ1 (BioGRID) [PMID 30209976]; H2BC3 (BioGRID) [PMID 30209976]; H4C1 (BioGRID) [PMID 30209976]; H4C11 (BioGRID) [PMID 30209976]; H4C12 (BioGRID) [PMID 30209976]; H4C13 (BioGRID) [PMID 30209976]; H4C14 (BioGRID) [PMID 30209976]; H4C15 (BioGRID) [PMID 30209976]; H4C16 (BioGRID) [PMID 30209976]; H4C2 (BioGRID) [PMID 30209976]; H4C3 (BioGRID) [PMID 30209976]; H4C4 (BioGRID) [PMID 30209976]; H4C5 (BioGRID) [PMID 30209976].
RC3H2 interacts with H4C6 (BioGRID) [PMID 30209976]; H4C8 (BioGRID) [PMID 30209976]; H4C9 (BioGRID) [PMID 30209976]; HACD3 (BioGRID) [PMID 30209976]; HAX1 (BioGRID) [PMID 30209976]; HELZ (BioGRID) [PMID 29395067, 30209976]; HERC5 (BioGRID) [PMID 30209976]; HIGD1A (BioGRID) [PMID 30209976]; HNRNPA0 (BioGRID) [PMID 30209976]; HNRNPA1 (BioGRID) [PMID 30209976]; HNRNPA2B1 (BioGRID) [PMID 30209976]; HNRNPAB (BioGRID) [PMID 30209976]; HNRNPC (BioGRID) [PMID 23663784, 30209976]; HNRNPD (BioGRID) [PMID 30209976]; HNRNPDL (BioGRID) [PMID 30209976]; HNRNPF (BioGRID) [PMID 30209976]; HNRNPH1 (BioGRID) [PMID 30209976]; HNRNPH2 (BioGRID) [PMID 30209976]; HNRNPL (BioGRID) [PMID 30209976]; HNRNPM (BioGRID) [PMID 23663784, 30209976]; HNRNPR (BioGRID) [PMID 30209976]; HNRNPU (BioGRID) [PMID 30209976]; HNRNPUL1 (BioGRID) [PMID 30209976]; HNRNPUL2 (BioGRID) [PMID 30209976]; HPSE (BioGRID) [PMID 33961781].
RC3H2 interacts with HSD17B4 (BioGRID) [PMID 23663784]; HSP90AA1 (BioGRID) [PMID 30209976]; HSP90AB1 (BioGRID) [PMID 30209976]; HSPA1A (BioGRID) [PMID 30209976]; HSPA1B (BioGRID) [PMID 30209976]; HSPA4 (BioGRID) [PMID 30209976]; HSPA4L (BioGRID) [PMID 30209976]; HSPA5 (BioGRID) [PMID 30209976]; HSPA6 (BioGRID) [PMID 30209976]; HSPA7 (BioGRID) [PMID 30209976]; HSPA8 (BioGRID) [PMID 30209976]; HSPA9 (BioGRID) [PMID 30209976]; HSPB1 (BioGRID) [PMID 30209976]; HSPH1 (BioGRID) [PMID 30209976]; IGF2BP1 (BioGRID) [PMID 23663784, 30209976]; IGF2BP2 (BioGRID) [PMID 23663784, 30209976]; IGF2BP3 (BioGRID) [PMID 23663784, 30209976]; ILF2 (BioGRID) [PMID 23663784, 30209976]; ILF3 (BioGRID) [PMID 30209976]; IQSEC1 (BioGRID) [PMID 30209976]; IRS4 (BioGRID) [PMID 30209976]; IVNS1ABP (BioGRID) [PMID 30209976]; KCTD5 (BioGRID) [PMID 30209976]; KHDRBS1 (BioGRID) [PMID 30209976]; KIF11 (BioGRID) [PMID 30209976].
RC3H2 interacts with KLHL6 (IntAct/BioGRID) [PMID 28514442, 29695787, 30209976, 33961781]; KNL1 (BioGRID) [PMID 30209976]; KPNA2 (BioGRID) [PMID 30209976]; KRI1 (BioGRID) [PMID 30209976]; KRT1 (BioGRID) [PMID 30209976]; KRT10 (BioGRID) [PMID 30209976]; KRT13 (BioGRID) [PMID 30209976]; KRT14 (BioGRID) [PMID 30209976]; KRT16 (BioGRID) [PMID 30209976]; KRT17 (BioGRID) [PMID 30209976]; KRT2 (BioGRID) [PMID 30209976]; KRT31 (BioGRID) [PMID 30209976]; KRT82 (BioGRID) [PMID 30209976]; KRT85 (BioGRID) [PMID 30209976]; KRT9 (BioGRID) [PMID 30209976]; LARP1 (BioGRID) [PMID 23663784, 30209976]; LARP4 (BioGRID) [PMID 30209976]; LARP4B (BioGRID) [PMID 29395067, 30209976]; LIN28B (BioGRID) [PMID 30209976]; LONP1 (BioGRID) [PMID 30209976]; LRPPRC (BioGRID) [PMID 30209976]; LRRC59 (BioGRID) [PMID 30209976]; LSM14A (BioGRID) [PMID 29395067]; LSM3 (BioGRID) [PMID 30209976]; LTV1 (BioGRID) [PMID 30209976].
RC3H2 interacts with LUC7L (BioGRID) [PMID 30209976]; LUC7L2 (BioGRID) [PMID 30209976]; LYAR (BioGRID) [PMID 30209976]; MAGEA9 (BioGRID) [PMID 33961781]; MAGEA9B (BioGRID) [PMID 33961781]; MAGED1 (BioGRID) [PMID 30209976]; MAP1B (BioGRID) [PMID 30209976]; MAP7D1 (BioGRID) [PMID 30209976]; MARK2 (BioGRID) [PMID 30209976]; MATR3 (BioGRID) [PMID 30209976]; MAZ (BioGRID) [PMID 30209976]; MCRIP2 (BioGRID) [PMID 30209976]; MEX3B (BioGRID) [PMID 29395067]; MKRN2 (BioGRID) [PMID 29395067]; MMGT1 (IntAct/BioGRID) [PMID 26496610]; MOV10 (BioGRID) [PMID 23663784, 29395067, 30209976]; MRM3 (BioGRID) [PMID 30209976]; MRPL1 (BioGRID) [PMID 30209976]; MRPL10 (BioGRID) [PMID 30209976]; MRPL11 (BioGRID) [PMID 30209976]; MRPL12 (BioGRID) [PMID 30209976]; MRPL16 (BioGRID) [PMID 30209976]; MRPL22 (BioGRID) [PMID 30209976]; MRPL23 (BioGRID) [PMID 30209976]; MRPL27 (BioGRID) [PMID 30209976].
RC3H2 interacts with MRPL4 (BioGRID) [PMID 30209976]; MRPL41 (BioGRID) [PMID 30209976]; MRPL43 (BioGRID) [PMID 30209976]; MRPL47 (BioGRID) [PMID 30209976]; MRPL50 (BioGRID) [PMID 30209976]; MRPL52 (BioGRID) [PMID 30209976]; MRPS10 (BioGRID) [PMID 30209976]; MRPS11 (BioGRID) [PMID 30209976]; MRPS14 (BioGRID) [PMID 30209976]; MRPS17 (BioGRID) [PMID 30209976]; MRPS18B (BioGRID) [PMID 30209976]; MRPS2 (BioGRID) [PMID 30209976]; MRPS22 (BioGRID) [PMID 30209976]; MRPS23 (BioGRID) [PMID 30209976]; MRPS25 (BioGRID) [PMID 30209976]; MRPS26 (BioGRID) [PMID 30209976]; MRPS27 (BioGRID) [PMID 30209976]; MRPS35 (BioGRID) [PMID 30209976]; MRPS6 (BioGRID) [PMID 30209976]; MRPS9 (BioGRID) [PMID 30209976]; MRTO4 (BioGRID) [PMID 30209976]; MSI1 (BioGRID) [PMID 30209976]; MSI2 (BioGRID) [PMID 30209976]; MTDH (BioGRID) [PMID 30209976]; MTREX (BioGRID) [PMID 30209976].
RC3H2 interacts with MYBBP1A (BioGRID) [PMID 30209976]; MYCBP (BioGRID) [PMID 30209976]; MYEF2 (BioGRID) [PMID 30209976]; NACA (BioGRID) [PMID 30209976]; NAF1 (BioGRID) [PMID 30209976]; NAP1L1 (BioGRID) [PMID 30209976]; NCBP1 (BioGRID) [PMID 30209976]; NCBP2 (BioGRID) [PMID 30209976]; NCKIPSD (IntAct) [PMID 35016035]; NCL (BioGRID) [PMID 30209976]; NDUFA9 (BioGRID) [PMID 30209976]; NHP2 (BioGRID) [PMID 30209976]; NIFK (BioGRID) [PMID 30209976]; NIP7 (BioGRID) [PMID 30209976]; NKAP (BioGRID) [PMID 30209976]; NKRF (BioGRID) [PMID 30209976]; NOC3L (BioGRID) [PMID 30209976]; NOC4L (BioGRID) [PMID 30209976]; NOM1 (BioGRID) [PMID 30209976]; NONO (BioGRID) [PMID 30209976]; NOP10 (BioGRID) [PMID 30209976]; NOP16 (BioGRID) [PMID 30209976]; NOP2 (BioGRID) [PMID 30209976]; NOP56 (BioGRID) [PMID 30209976]; NOP58 (BioGRID) [PMID 30209976].
RC3H2 interacts with NOP9 (BioGRID) [PMID 30209976]; NPAT (BioGRID) [PMID 30209976]; NPM1 (BioGRID) [PMID 30209976]; NR2C2 (BioGRID) [PMID 33961781]; NUDT21 (BioGRID) [PMID 30209976]; NUFIP2 (BioGRID) [PMID 29395067, 30209976]; OBI1 (BioGRID) [PMID 30209976]; OGT (IntAct/BioGRID) [PMID 27705803, 30209976]; OTUD4 (BioGRID) [PMID 29395067, 30209976]; P4HB (BioGRID) [PMID 23663784]; PABPC1 (BioGRID) [PMID 23663784, 29395067]; PABPC3 (BioGRID) [PMID 30209976]; PABPC4 (BioGRID) [PMID 23663784, 30209976]; PABPC5 (BioGRID) [PMID 30209976]; PAIP2 (BioGRID) [PMID 30209976]; PAN3 (BioGRID) [PMID 30209976]; PATL1 (BioGRID) [PMID 29395067, 30209976]; PAXBP1 (BioGRID) [PMID 30209976]; PCBP1 (BioGRID) [PMID 30209976]; PCBP2 (BioGRID) [PMID 23663784, 30209976]; PDCD11 (BioGRID) [PMID 30209976]; PDIA6 (BioGRID) [PMID 23663784]; PDZD11 (BioGRID) [PMID 30209976]; PES1 (BioGRID) [PMID 30209976]; PFDN1 (BioGRID) [PMID 33961781].
RC3H2 interacts with PFDN2 (BioGRID) [PMID 30209976, 33961781]; PFDN4 (IntAct/BioGRID) [PMID 28514442, 30209976, 33961781]; PFDN5 (BioGRID) [PMID 30209976]; PFDN6 (BioGRID) [PMID 30209976]; PHB2 (BioGRID) [PMID 23663784]; PHF6 (BioGRID) [PMID 30209976]; PKM (BioGRID) [PMID 23663784]; PKP2 (BioGRID) [PMID 30209976]; PLEKHA5 (BioGRID) [PMID 30209976]; PLOD1 (BioGRID) [PMID 30209976]; PLRG1 (BioGRID) [PMID 30209976]; POLDIP2 (BioGRID) [PMID 30209976]; POLDIP3 (BioGRID) [PMID 30209976]; POLR1B (BioGRID) [PMID 30209976]; POLR1E (BioGRID) [PMID 30209976]; POLR1G (BioGRID) [PMID 30209976]; POLRMT (BioGRID) [PMID 30209976]; POP1 (BioGRID) [PMID 30209976]; POTEE (BioGRID) [PMID 30209976]; PPAN (BioGRID) [PMID 30209976]; PPP1CC (BioGRID) [PMID 30209976]; PPP2R1A (BioGRID) [PMID 30209976]; PRKAR1A (BioGRID) [PMID 30209976]; PRKRA (BioGRID) [PMID 30209976]; PRMT5 (BioGRID) [PMID 30209976].
RC3H2 interacts with PRP4K (BioGRID) [PMID 30209976]; PRPF19 (BioGRID) [PMID 30209976]; PRPF3 (BioGRID) [PMID 30209976]; PRPF4 (BioGRID) [PMID 30209976]; PRPF8 (BioGRID) [PMID 30209976]; PRR5 (BioGRID) [PMID 30209976]; PRRC2A (BioGRID) [PMID 29395067, 30209976]; PRRC2B (BioGRID) [PMID 29395067]; PRRC2C (BioGRID) [PMID 30209976]; PSMB1 (BioGRID) [PMID 30209976]; PSMC4 (BioGRID) [PMID 30209976]; PSMC5 (BioGRID) [PMID 30209976]; PSMD2 (BioGRID) [PMID 30209976]; PTBP1 (BioGRID) [PMID 30209976]; PTPN14 (BioGRID) [PMID 30209976]; PUF60 (BioGRID) [PMID 30209976]; PUM1 (BioGRID) [PMID 29395067]; PURA (BioGRID) [PMID 30209976]; PURB (BioGRID) [PMID 30209976]; PWP1 (BioGRID) [PMID 30209976]; PYCR2 (BioGRID) [PMID 23663784]; PYM1 (BioGRID) [PMID 30209976]; QPCTL (BioGRID) [PMID 30209976]; QSER1 (BioGRID) [PMID 30209976]; R3HDM2 (BioGRID) [PMID 29395067].
RC3H2 interacts with RACK1 (BioGRID) [PMID 23663784, 30209976]; RAF1 (BioGRID) [PMID 36244648]; RARA (BioGRID) [PMID 30209976]; RBBP6 (BioGRID) [PMID 30209976]; RBFOX2 (BioGRID) [PMID 30209976]; RBM10 (BioGRID) [PMID 30209976]; RBM14 (BioGRID) [PMID 30209976]; RBM15 (BioGRID) [PMID 30209976]; RBM19 (BioGRID) [PMID 30209976]; RBM25 (BioGRID) [PMID 30209976]; RBM27 (BioGRID) [PMID 30209976]; RBM28 (BioGRID) [PMID 30209976]; RBM3 (BioGRID) [PMID 30209976]; RBM34 (BioGRID) [PMID 30209976]; RBM39 (BioGRID) [PMID 30209976]; RBM47 (BioGRID) [PMID 29395067]; RBMS1 (BioGRID) [PMID 29395067, 30209976]; RBMX (BioGRID) [PMID 23663784, 30209976]; RC3H1 (BioGRID) [PMID 23663784, 26170170, 29395067, 30209976, 32460013]; RCL1 (BioGRID) [PMID 30209976]; RCN2 (BioGRID) [PMID 30209976]; REXO4 (BioGRID) [PMID 30209976]; RFC5 (BioGRID) [PMID 30209976]; RNF214 (BioGRID) [PMID 29395067]; RPF2 (BioGRID) [PMID 30209976].
RC3H2 interacts with RPL10 (BioGRID) [PMID 30209976]; RPL10A (BioGRID) [PMID 30209976]; RPL11 (BioGRID) [PMID 30209976]; RPL12 (BioGRID) [PMID 30209976]; RPL13 (BioGRID) [PMID 30209976]; RPL13A (BioGRID) [PMID 30209976]; RPL14 (BioGRID) [PMID 30209976]; RPL15 (BioGRID) [PMID 30209976]; RPL17 (BioGRID) [PMID 30209976]; RPL18 (BioGRID) [PMID 30209976]; RPL18A (BioGRID) [PMID 30209976]; RPL19 (BioGRID) [PMID 30209976]; RPL21 (BioGRID) [PMID 30209976]; RPL22 (BioGRID) [PMID 30209976]; RPL23 (BioGRID) [PMID 30209976]; RPL23A (BioGRID) [PMID 30209976]; RPL24 (BioGRID) [PMID 30209976]; RPL27 (BioGRID) [PMID 30209976]; RPL27A (BioGRID) [PMID 30209976]; RPL28 (BioGRID) [PMID 30209976]; RPL29 (BioGRID) [PMID 30209976]; RPL3 (BioGRID) [PMID 30209976]; RPL30 (BioGRID) [PMID 30209976]; RPL31 (BioGRID) [PMID 30209976]; RPL32 (BioGRID) [PMID 30209976].
RC3H2 interacts with RPL35 (BioGRID) [PMID 30209976]; RPL36 (BioGRID) [PMID 30209976]; RPL36A (BioGRID) [PMID 30209976]; RPL36AL (BioGRID) [PMID 30209976]; RPL37A (BioGRID) [PMID 30209976]; RPL38 (BioGRID) [PMID 30209976]; RPL4 (BioGRID) [PMID 30209976]; RPL5 (BioGRID) [PMID 30209976]; RPL7 (BioGRID) [PMID 30209976]; RPL7A (BioGRID) [PMID 30209976]; RPL8 (BioGRID) [PMID 30209976]; RPLP0 (BioGRID) [PMID 30209976]; RPLP1 (BioGRID) [PMID 30209976]; RPLP2 (BioGRID) [PMID 30209976]; RPS10 (BioGRID) [PMID 30209976]; RPS11 (BioGRID) [PMID 30209976]; RPS12 (BioGRID) [PMID 30209976]; RPS13 (BioGRID) [PMID 30209976]; RPS14 (BioGRID) [PMID 30209976]; RPS15 (BioGRID) [PMID 30209976]; RPS15A (BioGRID) [PMID 30209976]; RPS16 (BioGRID) [PMID 30209976]; RPS17 (BioGRID) [PMID 30209976]; RPS18 (BioGRID) [PMID 30209976]; RPS19 (BioGRID) [PMID 30209976].
RC3H2 interacts with RPS19BP1 (BioGRID) [PMID 30209976]; RPS2 (BioGRID) [PMID 30209976]; RPS20 (BioGRID) [PMID 30209976]; RPS21 (BioGRID) [PMID 30209976]; RPS23 (BioGRID) [PMID 30209976]; RPS24 (BioGRID) [PMID 30209976]; RPS25 (BioGRID) [PMID 30209976]; RPS27 (BioGRID) [PMID 30209976]; RPS27A (BioGRID) [PMID 30209976]; RPS27L (BioGRID) [PMID 30209976]; RPS28 (BioGRID) [PMID 30209976]; RPS3 (BioGRID) [PMID 30209976]; RPS3A (BioGRID) [PMID 30209976]; RPS4X (BioGRID) [PMID 30209976]; RPS5 (BioGRID) [PMID 30209976]; RPS6 (BioGRID) [PMID 30209976]; RPS7 (BioGRID) [PMID 30209976]; RPS8 (BioGRID) [PMID 30209976]; RPSA (BioGRID) [PMID 30209976]; RRP12 (BioGRID) [PMID 30209976]; RRP1B (BioGRID) [PMID 30209976]; RRP9 (BioGRID) [PMID 30209976]; RRS1 (BioGRID) [PMID 30209976]; RSL1D1 (BioGRID) [PMID 30209976]; RTCB (BioGRID) [PMID 30209976].
RC3H2 interacts with RTRAF (BioGRID) [PMID 30209976]; SEC16A (BioGRID) [PMID 30209976]; SEC61A1 (BioGRID) [PMID 30209976]; SECISBP2 (BioGRID) [PMID 30209976]; SERBP1 (BioGRID) [PMID 23663784, 30209976]; SF1 (BioGRID) [PMID 30209976]; SF3B1 (BioGRID) [PMID 30209976]; SF3B2 (BioGRID) [PMID 30209976]; SF3B3 (BioGRID) [PMID 30209976]; SLBP (BioGRID) [PMID 30209976]; SLC1A5 (BioGRID) [PMID 23663784]; SLC25A11 (BioGRID) [PMID 30209976]; SLC25A13 (BioGRID) [PMID 30209976]; SLC25A3 (BioGRID) [PMID 30209976]; SLC25A5 (BioGRID) [PMID 30209976]; SLC25A6 (BioGRID) [PMID 30209976]; SLIRP (BioGRID) [PMID 30209976]; SLU7 (BioGRID) [PMID 30209976]; SMAP2 (BioGRID) [PMID 29395067]; SMARCC1 (BioGRID) [PMID 30209976]; SMG6 (BioGRID) [PMID 29395067]; SMG7 (BioGRID) [PMID 29395067, 30209976]; SNRNP200 (BioGRID) [PMID 30209976]; SNRNP40 (BioGRID) [PMID 30209976]; SNRNP70 (BioGRID) [PMID 30209976].
RC3H2 interacts with SNRPA (BioGRID) [PMID 30209976]; SNRPA1 (BioGRID) [PMID 30209976]; SNRPC (BioGRID) [PMID 30209976]; SNRPD1 (BioGRID) [PMID 30209976]; SNRPD2 (BioGRID) [PMID 30209976]; SNRPD3 (BioGRID) [PMID 30209976]; SNRPE (BioGRID) [PMID 30209976]; SNRPN (BioGRID) [PMID 30209976]; SNU13 (BioGRID) [PMID 30209976]; SON (BioGRID) [PMID 30209976]; SP2 (BioGRID) [PMID 30209976]; SPIN1 (BioGRID) [PMID 30209976]; SPINDOC (BioGRID) [PMID 30209976]; SPTAN1 (BioGRID) [PMID 30209976]; SPTBN1 (BioGRID) [PMID 30209976]; SRBD1 (BioGRID) [PMID 30209976]; SREK1 (BioGRID) [PMID 30209976]; SRFBP1 (BioGRID) [PMID 30209976]; SRP14 (BioGRID) [PMID 30209976]; SRP72 (BioGRID) [PMID 30209976]; SRPK1 (BioGRID) [PMID 30209976]; SRRM1 (BioGRID) [PMID 30209976]; SRSF1 (BioGRID) [PMID 30209976]; SRSF10 (BioGRID) [PMID 30209976]; SRSF11 (BioGRID) [PMID 30209976].
RC3H2 interacts with SRSF2 (BioGRID) [PMID 30209976]; SRSF3 (BioGRID) [PMID 30209976]; SRSF4 (BioGRID) [PMID 30209976]; SRSF6 (BioGRID) [PMID 30209976]; SRSF7 (BioGRID) [PMID 30209976]; SRSF9 (BioGRID) [PMID 30209976]; SSBP1 (BioGRID) [PMID 30209976]; STAU1 (BioGRID) [PMID 36232890]; STAU2 (BioGRID) [PMID 30209976]; STOML2 (BioGRID) [PMID 23663784]; SUGP2 (BioGRID) [PMID 30209976]; SUN2 (BioGRID) [PMID 30209976]; SUPT16H (BioGRID) [PMID 30209976]; SUZ12 (BioGRID) [PMID 27634302]; SYNCRIP (BioGRID) [PMID 30209976]; TAF15 (BioGRID) [PMID 30209976]; TARDBP (BioGRID) [PMID 30209976]; TBL3 (BioGRID) [PMID 30209976]; TCF25 (BioGRID) [PMID 30209976]; TCP1 (BioGRID) [PMID 30209976]; TDRD3 (BioGRID) [PMID 29395067]; TECR (BioGRID) [PMID 30209976]; THRAP3 (BioGRID) [PMID 30209976]; TIA1 (IntAct/BioGRID) [PMID 20412057, 29395067]; TIMM13 (BioGRID) [PMID 30209976].
RC3H2 interacts with TNKS1BP1 (BioGRID) [PMID 23663784]; TNRC6A (BioGRID) [PMID 29395067]; TNRC6B (BioGRID) [PMID 29395067, 30209976]; TOP3B (BioGRID) [PMID 29395067]; TPP2 (BioGRID) [PMID 30209976]; TRA2B (BioGRID) [PMID 30209976]; TRAPPC10 (BioGRID) [PMID 30209976]; TRAPPC14 (BioGRID) [PMID 30209976]; TRAPPC9 (BioGRID) [PMID 30209976]; TRIM21 (BioGRID) [PMID 30209976]; TRIM25 (BioGRID) [PMID 29117863]; TRIM28 (BioGRID) [PMID 30209976]; TRIM31 (BioGRID) [PMID 34650049]; TRIM8 (IntAct/BioGRID) [PMID 22493164]; TRMT1L (BioGRID) [PMID 30209976]; TRO (BioGRID) [PMID 30209976]; TSPYL1 (BioGRID) [PMID 30209976]; TSR1 (BioGRID) [PMID 30209976]; TUBA1A (BioGRID) [PMID 30209976]; TUBA1B (BioGRID) [PMID 30209976]; TUBA1C (BioGRID) [PMID 30209976]; TUBA4A (BioGRID) [PMID 30209976]; TUBA8 (BioGRID) [PMID 30209976]; TUBB (BioGRID) [PMID 30209976]; TUBB4B (BioGRID) [PMID 30209976].
RC3H2 interacts with TXN (BioGRID) [PMID 30209976]; U2AF2 (BioGRID) [PMID 30209976]; U2SURP (BioGRID) [PMID 30209976]; UBAP2L (BioGRID) [PMID 29395067, 30209976]; UBC (BioGRID) [PMID 26489670]; UBE2B (BioGRID) [PMID 26489670]; UBE2D2 (BioGRID) [PMID 26489670]; UBE2E2 (BioGRID) [PMID 26489670]; UBE2E3 (BioGRID) [PMID 26489670]; UBE2G2 (BioGRID) [PMID 26489670]; UBE2I (IntAct/BioGRID) [PMID 19549727]; UBE2K (BioGRID) [PMID 26489670]; UBE2N (IntAct/BioGRID) [PMID 19549727, 26489670]; UBE2Q2 (BioGRID) [PMID 26489670]; UBE2V1 (BioGRID) [PMID 26489670]; UBE2V2 (BioGRID) [PMID 26489670]; UCP3 (BioGRID) [PMID 30295819]; UFM1 (BioGRID) [PMID 30209976]; UNK (BioGRID) [PMID 29395067]; UPF1 (BioGRID) [PMID 23663784, 30209976]; UPF3B (BioGRID) [PMID 30209976]; USP10 (BioGRID) [PMID 30209976]; UTP14A (BioGRID) [PMID 30209976]; VBP1 (BioGRID) [PMID 30209976]; VCL (BioGRID) [PMID 34079125].
RC3H2 interacts with VIM (BioGRID) [PMID 23663784]; VIRMA (BioGRID) [PMID 29507755]; VPS33A (BioGRID) [PMID 29778605]; WBP11 (BioGRID) [PMID 30209976]; WDR3 (BioGRID) [PMID 30209976]; WDR36 (BioGRID) [PMID 30209976]; WDR6 (BioGRID) [PMID 30209976]; WDR77 (BioGRID) [PMID 30209976]; WDR82 (BioGRID) [PMID 30209976]; WRAP73 (BioGRID) [PMID 30209976]; XRCC5 (BioGRID) [PMID 30209976]; XRCC6 (BioGRID) [PMID 30209976]; XRN2 (BioGRID) [PMID 30209976]; YBX1 (BioGRID) [PMID 23663784, 30209976]; YBX3 (BioGRID) [PMID 23663784, 30209976]; YTHDC1 (BioGRID) [PMID 30209976]; YTHDC2 (BioGRID) [PMID 30209976]; YTHDF1 (BioGRID) [PMID 29395067, 30209976]; YTHDF2 (BioGRID) [PMID 29395067, 30209976]; YTHDF3 (BioGRID) [PMID 29395067, 30209976]; YWHAB (BioGRID) [PMID 30209976]; YWHAE (BioGRID) [PMID 30209976]; YWHAG (BioGRID) [PMID 30209976]; ZC3H7A (BioGRID) [PMID 29395067]; ZC3HAV1 (BioGRID) [PMID 29395067, 30209976].
RC3H2 interacts with ZCCHC3 (BioGRID) [PMID 23663784, 30209976]; ZCCHC8 (BioGRID) [PMID 30209976]; ZCCHC9 (BioGRID) [PMID 30209976]; ZFP36 (BioGRID) [PMID 29395067]; ZFR (BioGRID) [PMID 30209976]; ZNF281 (BioGRID) [PMID 30209976]; ZNF326 (BioGRID) [PMID 30209976]; ZNF593 (BioGRID) [PMID 30209976]; ZNF629 (BioGRID) [PMID 30209976]; ZNF655 (BioGRID) [PMID 30209976]; ZNHIT3 (BioGRID) [PMID 30209976].